Organism: Schizosaccharomyces pombe
Source: PomBase single-locus phenotype annotations

Genes whose perturbation gives this phenotype (2):
- sty1 (mitogen-activated protein kinase Sty1): spc1-M13 (unknown, Not assayed or wild type, microscopy) PMID:7501024
- msy2 (MS ion channel protein 2): msy2delta (deletion, Other) PMID:40629316

Phenotype: cell lysis during cellular response to non-ionic osmotic stress
An inviable phenotype observed in the vegetative growth phase of the life cycle in which a cell lyses, i.e. the plasma membrane ruptures and cytoplasm is lost, during a cellular response to non-ionic osmotic stress. Note that in fission yeast cell lysis, the integrity of the cell wall is also compromised.
Identifier: FYPO:0003016
Synonyms: cell lysis during cellular response to non-ionic osmotic stress during vegetative growth; cytolysis during cellular response to non-ionic osmotic stress; inviable, lysed cell during cellular response to non-ionic osmotic stress; lysed cell in response to non-ionic osmotic stress
Parent terms: is a vegetative cell lysis
